Organism: Mus musculus
Source: Rat Genome Database disease ontology annotations
Evidence codes: IAGP association of genotype and phenotype; ISO sequence orthology

Genes annotated directly (1):
- Gmppa (GDP-mannose pyrophosphorylase A): IAGP from MouseDO; ISO from OMIM

Disease: alacrima, achalasia, and impaired intellectual development syndrome
A congenital disorder of glycosylation characterized by onset in infancy of alacrima, achalasia, and impaired intellectual development without adrenal insufficiency that has material basis in homozygous or compound heterozygous mutation in the GMPPA gene on chromosome 2q35.
Identifier: DOID:0112321
Synonyms: AAMR; ALACRIMA, ACHALASIA, AND INTELLECTUAL DISABILITY SYNDROME; alacrima, achalasia, and mental retardation syndrome; GMPPA-RELATED CONDITION
Parent terms: is a autosomal recessive disease; is a intellectual disability; is a syndrome; is a congenital disorder of glycosylation; is a Alacrima; is a Familial Esophageal Achalasia; is a Congenital Alacrima
